# striated muscle cell development

Organism: Macaca mulatta
Source: Gene Ontology annotations
Aspect: biological process
Evidence codes: IEA electronic annotation

The process whose specific outcome is the progression of a striated muscle cell over time, from its formation to the mature structure. Striated muscle cells contain fibers that are divided by transverse bands into striations, and cardiac and skeletal muscle are types of striated muscle.

Genes annotated directly (2):
- ITGB1 (integrin subunit beta 1): involved in, IEA
- LMOD3 (leiomodin 3): involved in, IEA

Further genes annotated to more specific terms (76):
- IGSF22 (immunoglobulin superfamily member 22)
- TMEM182 (transmembrane protein 182)
- TNNT2 (troponin T2, cardiac type)
- NEBL (nebulette)
- LRRC10 (leucine rich repeat containing 10)
- NDST1 (N-deacetylase and N-sulfotransferase 1)
- TNNT1 (troponin T1, slow skeletal type)
- LMOD2 (leiomodin 2)
- TBX18 (T-box transcription factor 18)
- LMOD1 (leiomodin 1)
- KRT19 (keratin 19)
- PDGFRA (platelet derived growth factor receptor alpha)
- CSRP2 (cysteine and glycine rich protein 2)
- SYNPO2L (synaptopodin 2 like)
- MYH11 (myosin heavy chain 11)
- BMP10 (bone morphogenetic protein 10)
- MYOZ1 (myozenin 1)
- ACTN2 (actinin alpha 2)
- IGF1 (insulin like growth factor 1)
- FLNC (filamin C)
- PLEC (plectin)
- TMOD4 (tropomodulin 4)
- ACTA1 (actin alpha 1, skeletal muscle)
- NRAP (nebulin related anchoring protein)
- CFLAR (CASP8 and FADD like apoptosis regulator)
- MYOD1 (myogenic differentiation 1)
- SIX4 (SIX homeobox 4)
- MYL9 (myosin light chain 9)
- PPP3CB (protein phosphatase 3 catalytic subunit beta)
- TMOD2 (tropomodulin 2)
- MYOM2 (myomesin 2)
- FLII (FLII actin remodeling protein)
- PDGFRB (platelet derived growth factor receptor beta)
- MYBPC2 (myosin binding protein C2)
- MYOM1 (myomesin 1)
- SHOX2 (SHOX homeobox 2)
- CASQ1 (calsequestrin 1)
- BMPR1A (bone morphogenetic protein receptor type 1A)
- MYBPC1 (myosin binding protein C1)
- TMOD3 (tropomodulin 3)
- NKX2-6 (NK2 homeobox 6)
- HEY2 (hes related family bHLH transcription factor with YRPW motif 2)
- PROX1 (prospero homeobox 1)
- TNNT3 (troponin T3, fast skeletal type)
- ALPK2 (alpha kinase 2)
- TMOD1 (tropomodulin 1)
- SYNPO2 (synaptopodin 2)
- ASB2 (ankyrin repeat and SOCS box containing 2)
- TBX3 (T-box transcription factor 3)
- MYOM3 (myomesin 3)
- CNTNAP1 (contactin associated protein 1)
- CASQ2 (calsequestrin 2)
- TTN (titin)
- PRICKLE1 (prickle planar cell polarity protein 1)
- MAML1 (mastermind like transcriptional coactivator 1)
- RYR1 (ryanodine receptor 1)
- COL6A1 (collagen type VI alpha 1 chain)
- ACTN1 (actinin alpha 1)
- KLHL41 (kelch like family member 41)
- CXADR (CXADR Ig-like cell adhesion molecule)
- MYORG (myogenesis regulating glycosidase)
- PGM5 (phosphoglucomutase 5)
- MYPN (myopalladin)
- FHOD3 (formin homology 2 domain containing 3)
- ISL1 (ISL LIM homeobox 1)
- MYOZ3 (myozenin 3)
- A0A5F8AMX2
- MYBPC3 (myosin binding protein C3)
- TBX5 (T-box transcription factor 5)
- F7GPG9
- NEURL2 (neuralized E3 ubiquitin protein ligase 2)
- WDR1 (WD repeat domain 1)
- CSRP3 (cysteine and glycine rich protein 3)
- KLHL40 (kelch like family member 40)
- MYBPH (myosin binding protein H)
- MYOZ2 (myozenin 2)

Identifier: GO:0055002
Parent terms: is a muscle cell development; part of striated muscle cell differentiation
Child terms with annotated genes: myotube cell development (13); myofibril assembly (52); cardiac muscle cell development (26)
